inositol 1,4,5-trisphosphate-sensitive calcium-release channel activity (GO:0005220)
Mus musculus, miEAA, GO Annotations indirect mature

microRNAs (2):
- mmu-miR-124-3p
- mmu-miR-15a-5p
